# thiram

Organism: Homo sapiens
Source: DSigDB
Evidence: text mining of abstracts

Genes named with it (14):
- HBB (hemoglobin subunit beta): PMID 21343223, 21221961, 21377734, 23528616, 20949316, 23666764
- ACHE (acetylcholinesterase (Yt blood group)): PMID 21056611, 22459995, 21915735, 22579458, 21763810, 23453838
- PALLD (palladin, cytoskeletal associated protein): PMID 23001848, 23686650, 24742880, 20661793, 21049288, 21763810
- KRT6B (keratin 6B): PMID 22459995, 24144466, 22004730, 23523725, 23237301, 22544600
- CYP2C8 (cytochrome P450 family 2 subfamily C member 8): PMID 24875910, 24875910, 20507880, 20507880, 20507880
- KRT5 (keratin 5): PMID 22197311, 20443138, 21894567, 21107999, 22464189, 22325337
- GPX1 (glutathione peroxidase 1): PMID 23087516, 22705290, 21152972, 22702825, 24235232
- CYP2B6 (cytochrome P450 family 2 subfamily B member 6): PMID 20361990, 24832206, 23470655, 22702825, 20507880
- CYGB (cytoglobin): PMID 22579458, 23523001, 24875910, 20361990, 23470655, 20507880
- HLP (hyperkeratosis lenticularis perstans): PMID 24343343, 22515965, 20361990, 24832206, 20507880
- SARS2 (seryl-tRNA synthetase 2, mitochondrial): PMID 24209307, 24409717, 23103967, 24354271, 22977883
- DDT (D-dopachrome tautomerase): PMID 21387926, 23640387, 21409364, 20352204, 24902651, 24687692
- SLC7A1 (solute carrier family 7 member 1): PMID 22535316, 21915735, 21430928, 23087516, 22179394, 23896224
- LDHA (lactate dehydrogenase A): PMID 19781625, 23115449, 20214973, 22367487, 22160664, 23666764
